Hemoperitoneum
Rattus norvegicus, Rat Genome Database disease ontology annotations

Accumulations of blood in the PERITONEAL CAVITY due to internal HEMORRHAGE.

Identifier: DOID:9007881
Synonyms: Hemoperitoneums
Parent terms: is a Peritoneal Diseases; is a Hemorrhage
Evidence codes: ISO sequence orthology

Genes annotated directly (1):
- F10 (coagulation factor X): ISO from ClinVar PMID:25741868
